Transcription factor: Esrrb (estrogen related receptor, beta) (part 5 of 5)
Species: Mus musculus
Database: UniBind robust binding sites
Method: ChIP-seq peaks with a well-placed motif match, within 1000 bases of a transcription start site; from most of the collection's experiments

Genes with a site, most supported first, continued:
Gm20695, Hmox2, 4930562C15Rik, Sec14l5, Abat, Gm25805, Usp7, ENSMUSG00000068674, Gm30567, Tekt5, Gm11172, ENSMUSG00000115992, ENSMUSG00000085732, Pla2g10, Pdxdc1, ENSMUSG00000083536, ENSMUSG00000095165, Ube2v2, Cebpd, Ccdc116, Ydjc, Ube2l3, Aifm3, Thap7, Gm49785,
Smpd4, Med15, 4933432I09Rik, ENSMUSG00000116772, Tango2, Septin5, 2510002D24Rik, Gm28539, Iglc3, Gm43388, Map6d1, ENSMUSG00000116913, Cyp2ab1, Gm20615, Ap2m1, Gm15760, Mir1224, Gm9536, Gm46545, Lpp, Cldn16, Opa1, 4632428C04Rik, 9030404E10Rik, Gm49645,
ENSMUSG00000087605, Xxylt1, ENSMUSG00000116617, ENSMUSG00000101234, Gm24879, Meltf, Gm15703, Rnf168, Pcyt1a, ENSMUSG00000083903, Slc12a8, ENSMUSG00000116840, Adcy5, Sec22a, ENSMUSG00000095160, Gm49730, Parp14, Gm49662, Lrrc58, Gpr156, Gm26074, Gramd1c, Gm8670, Nit2, Or5h25,
Arl6, 4930547E14Rik, Epha6, ENSMUSG00000089685, Pros1, ENSMUSG00000116811, Chmp2b, Cadm2, Gm26307, Gm21816, ENSMUSG00000102344, ENSMUSG00000098604, Cyyr1, Ltn1, ENSMUSG00000055972, ENSMUSG00000087354, Il10rb, Donson, Gm10785, ENSMUSG00000116747, Morc3, ENSMUSG00000116927, Gm49618, ENSMUSG00000117000, Mx1,
ENSMUSG00000088269, Mx2, B230307C23Rik, ENSMUSG00000097874, A630089N07Rik, Gm49798, Snx9, Serac1, Gtf2h5, Gm29719, Dynlt1b, ENSMUSG00000096780, Fndc1, Prr18, Gm5491, Pde10a, Pabpc6, Gm16168, Pacrg, Agpat4, Slc22a3, Airn, Pnldc1, Acat2, Gm23352,
Gm49669, Gm6686, Gm49963, Vmn1r-ps144, Vmn1r236, Zfp53, Zfp820, Zfp943, Zfp947, Gm7072, Gm7773, Bicdl2, Cldn9, Kremen2, Prss32, Prss21, Caskin1, Traf7, Tmem204, Tsr3, Gnptg, Baiap3, Prss34, 4930541O19Rik, Gm50312,
Fbxl16, Stub1, Wdr90, Atp6v0e, Crebrf, Cuta, Mir7214, ENSMUSG00000117263, Scube3, Gm49874, Tulp1, Clpsl2, Pxt1, Gm16195, ENSMUSG00000117050, Gm18271, BC004004, ENSMUSG00000117592, ENSMUSG00000103207, Gm50252, Tff1, Slc37a1, ENSMUSG00000118295, Gm50108, Gm50127,
Brd4, Gm26549, Cyp4f39, Cyp4f17, Zfp563, Or10h5, Angptl4, Ring1, Mir219a-1, Gm26940, Mir219c, ENSMUSG00000092383, H2-Pa, Tap2, Gm20496, ENSMUSG00000083522, Notch4, Gpsm3, Atf6b, C2, Ltb, Mir6973a, Tcf19, Flot1, Nrm,
Mrps18b, Ppp1r10, Gm8810, Gm20392, ENSMUSG00000092239, Polr1has, Polr1h, H2-M6-ps, ENSMUSG00000092408, ENSMUSG00000092458, Esp24, ENSMUSG00000106106, ENSMUSG00000118642, Adgrf1, Pla2g7, ENSMUSG00000070209, Cdc5l, B230354K17Rik, Mymx, Gm16172, 4930542M03Rik, Gm41584, Rsph9, Gm47119, Gnmt,
AI661453, Mdfi, A730006G06Rik, Gm16554, Rftn1, Plcl2, St6gal2, Yju2, Mir7b, Mir6977, Ptprs, Znrf4, Micos13, Rpl36, Fut4-ps1, Acsbg3, Khsrp, Nudt12os, ENSMUSG00000117178, Gm24730, Rab31, Ralbp1, Rab12, ENSMUSG00000087829, Arhgap28,
Tmem200c, Gm38593, Zbtb14, ENSMUSG00000117069, Mir1195, ENSMUSG00000097154, Lpin2, Gm38220, Spdyaos, Lbh, Gm49875, Srd5a2, Memo1, Gm9351, ENSMUSG00000117187, Yipf4, Ttc27, Gm24126, Gm26124, Eif2ak2, Prkd3, Cdc42ep3, Gm17315, ENSMUSG00000117415, ENSMUSG00000094390,
Gm19689, Rpl21-ps7, ENSMUSG00000117431, Plekhh2, Abcg8, 2010106C02Rik, Ttc7, 4833418N02Rik, Epcam, Rpl36-ps4, Gm4832, Nrxn1, ENSMUSG00000071033, ENSMUSG00000105477, ENSMUSG00000117476, Gm20939, Gm6225, Cul2, ENSMUSG00000088480, Lyzl1, ENSMUSG00000080543, Gm18763, Rock1, ENSMUSG00000117512, Ss18,
4933424G05Rik, E430002N23Rik, Cdh2, Gm50082, Garem1, Rpl19-ps7, Gm7701, Iws1, Bin1, Gypc, Pkd2l2, Etf1, Gm36989, Gm50163, Spata24, Gm50318, Gm41693, Sra1, Pcdha1, Pcdha2, ENSMUSG00000102836, Pcdhb3, Gm37446, Pcdhb21, Pcdhb22,
Pcdhga2, Pcdhga4, Pcdhga9, Pcdhgb7, Gm26672, Pcdhga11, Hdac3, Pcdh1, ENSMUSG00000089983, ENSMUSG00000118257, Gm15333, Yipf5, Ap3s1, Atg12, Commd10, ENSMUSG00000117588, Gm5839, ENSMUSG00000098058, Srfbp1, Gm4221, Gm6944, Gramd2b, Lmnb1, Marchf3, Gm26038,
Slc27a6, ENSMUSG00000080779, Pde6a, Nedd4l, Gm50368, ENSMUSG00000097907, Ccbe1, Pmaip1, Gm9926, Tubb6, ENSMUSG00000117891, Ska1, Cfap53, Epg5, Slc66a2, D330025C20Rik, Gm50294, Mbp, Gm50355, Gm50413, Gm23859, Tmx3, Gm50432, Gm50383, Acy3,
Tbc1d10c, Gm50230, Clcf1, ENSMUSG00000117873, Ssh3, Grk2, Syt12, Yif1a, Rab1b, Ccdc85b, Efemp2, Cfl1, Arl2, Batf2, Trmt112, Mir6990, Ppp1r14b, Fermt3, Spindoc, ENSMUSG00000099923, Zfta, Slc22a8, ENSMUSG00000087830, Tmem223, Hnrnpul2,
Ttc9c, Lrrn4cl, Mta2, ENSMUSG00000114220, ENSMUSG00000100141, Gm50343, Gm50346, Fads3, ENSMUSG00000064032, Sdhaf2, Cpsf7, Ms4a10, Ms4a20, Ms4a19, Or5an1, ENSMUSG00000090147, Gnaq, Gm17068, ENSMUSG00000118142, ENSMUSG00000099316, Gm50277, Rfk, Ostf1, Nmrk1, Trpm6,
Gm50243, Gm50129, Trpm3, Smc5, ENSMUSG00000096249, Mamdc2, Apba1, Gm17800, Dock8, Gm34432, Gm50101, ENSMUSG00000092617, Glis3, Slc1a1, ENSMUSG00000089993, Rcl1, Pdcd1lg2, Ermp1, Uhrf2, ENSMUSG00000118329, Lipk, Ch25h, Gm26902, Gm50257, ENSMUSG00000114235,
ENSMUSG00000087579, Gm50150, Pdlim1, Zfp518a, Mir8092, Zfyve27, R3hcc1l, Nkx2-3, ENSMUSG00000118236, Gm50323, ENSMUSG00000117823, Mir6405, Npm3, Gm15491, Armh3, 4930505N22Rik, Hps6, Pprc1, Nolc1, 2310034G01Rik, Wbp1l, Cyp17a1, Pcgf6, ENSMUSG00000118127, Sh3pxd2a,
Add3, ENSMUSG00000097636, Smc3, Gm50402, Gm16298, Zdhhc6, Plekhs1, Gm32441, Gm50100, Nanos1, Rpp38, Ccdc3, Dhtkd1, ENSMUSG00000087485, Gm13256, ENSMUSG00000075534, Itih5, ENSMUSG00000102329, Gm37289, Gm37780, St8sia6, Cacnb2, Gm13326, Nebl, ENSMUSG00000086882,
Gm13344, Gm13348, Otud1, Gm13378, ENSMUSG00000081648, ENSMUSG00000083729, Gm37139, Zmynd19, Pnpla7, ENSMUSG00000092845, Anapc2, Ssna1, Sapcd2, Abca2, Ptgds, ENSMUSG00000087612, Kcnt1, Camsap1, Dnlz, Egfl7, Agpat2, Med22, Rpl7a, Vav2, Rxra,
Rpsa-ps9, Slc39a1-ps, Asb6, Ncs1, Gm13441, Nup214, Prrc2b, Gm13611, Lcn2, Gm13413, Slc25a25, ENSMUSG00000081244, Traf1, ENSMUSG00000083533, Glo1-ps, ENSMUSG00000085141, Rabgap1, Zbtb26, Zbtb6, ENSMUSG00000082931, Scai, Gm13481, ENSMUSG00000082114, Gm13522, Gm13548,
Atp5k-ps4, Gpd2, ENSMUSG00000054181, Cytip, Acvr1c, Baz2b, Pla2r1, ENSMUSG00000087518, Gm13565, Gm52953, Stk39, ENSMUSG00000116244, Gm13632, Metap1d, Hoxd13, Hoxd8, Gm37243, Gm13670, Ift70a2, Gm13938, Gm13943, Cwc22, Gm14463, Cerkl, Itprid2,
Dnajc10, ENSMUSG00000082494, Gm13684, ENSMUSG00000077382, Smtnl1, Or9g4b, Or5m11b, Or10ag54, Fnbp4, Mybpc3, Mdk, ENSMUSG00000085976, Gm13802, Gm13818, Accs, Alkbh3, Mir129-2, Mir129b, Gm10801, Commd9, ENSMUSG00000085110, Cat, Hipk3, Ccdc73, Wt1os,
ENSMUSG00000098459, Pax6, Gm13901, Ano3, Or4f17, Gm44713, Scg5, Actc1dt, ENSMUSG00000085222, Gm36979, Ccdc9b, Gm14091, Ivd, Ino80, Exd1, Ndufaf1, Gm28042, ENSMUSG00000087458, Jmjd7, Pla2g4f, Snap23, AV039307, Ttbk2, Ubr1, Ccndbp1,
Ell3, Wdr76, Mfap1a, Eif3j1, ENSMUSG00000104603, Duoxa1, Duox1, Fbn1, ENSMUSG00000053615, Hdc, Sppl2a, Ncaph, Gpat2, ENSMUSG00000084628, Kcnip3, Gm52974, Fbln7, Avp, Gm14048, Atrn, ENSMUSG00000085566, Gfra4, Cdc25b, Pank2, Gm22902,
Gm39938, Rassf2, Gm38455, Snap25, Sel1l2, Macrod2, Pcsk2os2, Bfsp1, Gm11673, Rrbp1, ENSMUSG00000085127, Scp2d1, Crnkl1, Cfap61, Kiz, Pax1dt, Cd93, Cst5, Zfp1001, Zfp442, Apmap, Gm14142, Nsfl1c, Fkbp1a, ENSMUSG00000087433,
Gm14155, Csnk2a1, Gm14164, Zcchc3, Gm27343, ENSMUSG00000089898, Xkr7, Tm9sf4, Tspyl3, Chmp4b, Gm14216, 2310005A03Rik, ENSMUSG00000085317, Gss, Gm14257, Procr, Cep250, Cnbd2, Scand1, Epb41l1, Gm14247, Adig, Gm14205, Gm27206, Zhx3,
Emilin3, ENSMUSG00000067745, Sgk2, ENSMUSG00000096635, Gm14254, ENSMUSG00000099632, R3hdml, Gm25881, Pkig, Kcnk15, Svs5, Rbpjl, Pigt, Pcif1, Slc12a5, Elmo2, Zfp334, Trp53rka, ENSMUSG00000085274, Gm11461, ENSMUSG00000088926, ENSMUSG00000093063, ENSMUSG00000089145, ENSMUSG00000088063, Trp53rkb,
Ptgis, Kcng1, ENSMUSG00000080415, Cass4, Gcnt7, Nelfcd, Gm14385, Gm14399, Gm14403, Zfp971, 4930591A17Rik, Lsm14b, Ntsr1, Bhlhe23, Fndc11, Helz2, Sox18, Gm37029, ENSMUSG00000103848, Mrps28, Zfand1, Gm24963, Mtfr1, Trim55, Gm43674,
Ghsr, Tmem212, Pld1, Egfem1, Gpr160, Phc3, Gm23214, Gm24780, Ttc14, Gm43140, Fxr1, Gm43077, Gm34599, ENSMUSG00000098254, ENSMUSG00000105101, Gm7741, Anxa5, 1810062G17Rik, Mir7009, Afg2a, Nudt6, Gm43484, ENSMUSG00000081093, Mfsd8, Gm2011,
Gm25487, Gm5274, Noct, Gm38357, Foxo1, Gm20402, Gm43805, ENSMUSG00000085174, Gm23675, Ufm1, Gm21958, Sertm1, Spart, Sohlh2, Gm43548, Gm2622, Gm6394, Pfn2, ENSMUSG00000036381, ENSMUSG00000104489, Mme, Plch1, ENSMUSG00000103905, Trim59, Arl14,
Gm8565, ENSMUSG00000087848, Gm38305, Fnip2, 4930589L23Rik, Glrb, Gm42468, Gm38041, Sh3d19, Snord73b, Prcc, Crabp2, Nes, ENSMUSG00000084433, ENSMUSG00000105654, Muc1, Dpm3, Dcst1, Cks1b, Gm55835, Atp8b2, Cfap141, Mir190b, S100a16, S100a3,
Gm43735, Rptn, Gm37857, ENSMUSG00000104135, Gm15265, Mir7013, ENSMUSG00000098198, Gm16740, Gabpb2, Anxa9, Hormad1, Mtmr11, H2ac20, ENSMUSG00000106431, H2bc21, Gm42743, H3c13, H2bc18, Platr30, ENSMUSG00000094812, Pex11b, Gm42957, Gja8, Gm24435, Gm43073,
Prkab2, ENSMUSG00000105245, ENSMUSG00000087759, Mab21l3, Slc22a15, Ngf, Ampd1, Bcl2l15, Rsbn1, Gm42700, Gm42699, Gm42658, Rap1a, ENSMUSG00000000562, ENSMUSG00000074344, Kcna3, Lamtor5, Gstm1, Gstm4, Gnat2, Gm43435, Taf13, Gpsm2, Vcam1, Dbt,
ENSMUSG00000082394, Sass6, Trmt13, Gm42457, Gm42893, Mir137, ENSMUSG00000097311, Rwdd3, Gm5710, ENSMUSG00000084674, Abcd3, Gm42776, Arhgap29, Abca4, Usp53, ENSMUSG00000104960, ENSMUSG00000105233, Gm42514, Gm25501, Neurog2, Tifa, Pitx2, Sec24b, Col25a1, Papss1,
Mir1895, Gm43379, Nfkb1, ENSMUSG00000105545, H2az1, ENSMUSG00000105676, Lamtor3, Gm43689, Trmt10a, Mttp, Adh6b, Gm43723, Unc5c, ENSMUSG00000089737, Gm42704, Odf2l, Ccn1, ENSMUSG00000097183, Syde2, Dnai3, Gm37041, Ifi44l, Ptgfr, Gm43618, ENSMUSG00000105035,
ENSMUSG00000105698, Fubp1, Dnajb4, Usp33, ENSMUSG00000099114, ENSMUSG00000106024, ENSMUSG00000089376, Gm25757, Asb17, Gm24395, Cryz, Tyw3, 1810013D15Rik, Ankrd13c, ENSMUSG00000083186, Plag1, Bpnt2, ENSMUSG00000083228, Ubxn2b, Gm11817, Ndufaf6, Gm11827, ENSMUSG00000081490, Trp53inp1, Dpy19l4,
Gem, Pdp1, 1700123M08Rik, Gm11846, ENSMUSG00000080359, Necab1, Calb1, Rmdn1, Slc7a13, ENSMUSG00000083376, ENSMUSG00000083737, Casp8ap2, Gm11943, Rngtt, Gm11934, Cnr1, C9orf72, ENSMUSG00000084828, ENSMUSG00000082186, Kif24, Nudt2, Spata31g1, Fancg, Atosb, ENSMUSG00000087142,
Msmp, Spaar, Gm12492, Or13c7c, Ccin, Melk, Exosc3, Gm829, Anp32b, Nans, Coro2a, Sec61b, ENSMUSG00000098999, ENSMUSG00000080850, Rnf20, Lexis1, Gm23745, ENSMUSG00000084710, ENSMUSG00000082613, Ptpn3, Gm12537, Mir3095, ENSMUSG00000092345, ENSMUSG00000096713, Rnf183,
Rgs3, Gm25391, Whrn, Tle1, C630043F03Rik, Mpdz, Gm11413, Psip1, Gm11414, 6030471H07Rik, Haus6, Pramel32, Ifna2, Ifna4, Mtap, ENSMUSG00000087659, Jun, Junos, ENSMUSG00000085377, Cyp2j9, ENSMUSG00000082388, L1td1, Gm12705, Dock7, Gm37117,
Foxd3, ENSMUSG00000092763, Ror1, Gm12801, Gm57839, ENSMUSG00000089446, Leprot, Lepr, Gm24869, Gm54246, Gm37253, Bsnd, Cimap2, Ttc4, Lrrc42, Ift25, Dio1, Gm12899, Zyg11a, ENSMUSG00000083783, Gm17354, ENSMUSG00000088014, Trabd2b, Gm12830, ENSMUSG00000085323,
Tex38, Mast2, Ipp, ENSMUSG00000095209, ENSMUSG00000095676, Rnf220, Dmap1, Ipo13, ENSMUSG00000080857, Gm12853, Gm12898, ENSMUSG00000094494, LOC139428847, ENSMUSG00000082200, Mfsd2a, ENSMUSG00000086443, Nt5c1a, Gm55994, ENSMUSG00000086087, Pou3f1, ENSMUSG00000098760, Gm12915, Rspo1, Mnmip1, Clspn,
Gm12941, Gm22221, Phc2, Gm12968, Hpca, Lck, Mir8119, ENSMUSG00000070729, Adgrb2, Serinc2, Trnau1ap, Gm24762, Rpa2, Ahdc1, Trnp1, Gpatch3, ENSMUSG00000085009, Dhdds, Zfp593, Gm30191, Aunip, Syf2, Gm16224, Runx3, Ncmap,
Gm13000, ENSMUSG00000059291, Gm27022, Rap1gapos, ENSMUSG00000085823, Hp1bp3, Cda, Fam43b, Pla2g2c, Ubxn10, Gm16287, ENSMUSG00000087646, Gm13027, Gm13016, Arhgef10l, Rcc2, Cplane2, ENSMUSG00000093180, Spen, AI507597, 4930455G09Rik, Kazn, Pramel13, Gm13224, Smarca5-ps,
Zfp600, Zfp981, ENSMUSG00000094017, ENSMUSG00000082176, Rps19-ps3, Fv1, Mfn2, 2510039O18Rik, Nppa, Gm13054, Pex14, ENSMUSG00000070572, Tmem274, Clstn1, Gm13070, Gm13091, Tnfrsf9, ENSMUSG00000085593, Gm9768, Hes2, Icmt, Ccdc27, Gm26036, ENSMUSG00000086810, Rer1,
Morn1, Tmem240, 1500002C15Rik, Ttll10, Krit1, Ankib1, Gm23838, ENSMUSG00000095290, Gm42686, ENSMUSG00000078183, ENSMUSG00000080875, Gm9758, Gnai1, Phtf2, Tmem60, ENSMUSG00000096832, Gm6745, Hycc1, Gm55902, ENSMUSG00000105858, Prkag2os1, Prkag2, Galntl5, Gm43143, Xrcc2,
Rnf32, Nom1, ENSMUSG00000105999, Emilin1, Abhd1, Slc5a6, Atraid, Trim54, Mpv17, ENSMUSG00000101678, Gtf3c2, Ift172, Slc4a1ap, Supt7l, Gm43810, Spon2, Nsd2, Nelfa, Gm42559, ENSMUSG00000103608, Gm24878, Man2b2, Ppp2r2c, Wfs1, LOC139432821,
ENSMUSG00000107307, Otop1, Slc2a9, Nkx3-2, Gm42552, Fbxl5, Gm43182, Gm43181, Ncapg, 1600023N17Rik, ENSMUSG00000077696, Gm43266, Arap2, Pgcka1, Tbc1d1, Gm43721, ENSMUSG00000083100, ENSMUSG00000100911, ENSMUSG00000105251, Gm42726, Pds5a, Rhoh, ENSMUSG00000084544, Gm16273, Gm42466,
Slain2, ENSMUSG00000052154, ENSMUSG00000107087, Gm42733, ENSMUSG00000106735, Gm42803, Kit, ENSMUSG00000083152, Spmap2l, Gm34648, Gm43368, Gm43432, Utp3, Gm42911, Npffr2, Cxcl1, Parm1, ENSMUSG00000106712, ENSMUSG00000107337, Nup54, Gm6450, Mrpl1, ENSMUSG00000067161, ENSMUSG00000045238, Gm38413,
Vamp9, 2310034O05Rik, 5430416N02Rik, ENSMUSG00000098711, ENSMUSG00000098793, Gm42690, Gpat3, ENSMUSG00000087611, Gm42987, Aff1, Scpppq1, Gm43855, Gm26519, Gm32921, Gm42915, Ephx4, Gm42902, Gm26692, ENSMUSG00000105421, Gm43592, Rpl5, Pcgf3, Tmem175, Gak, Fgfrl1,
Crlf2, ENSMUSG00000090963, Plcxd1, Pole, Pxmp2, Ddx51, Noc4l, Ulk1, Chek2, Hscb, Gm43119, Tpst2, Gm30529, Gm43246, Aym1, Ssh1, Gm42913, Alkbh2, Mmab, Mvk, Gltp, Gm42789, Ankrd13a, A930005G22Rik, Msi1,
Gm43231, ENSMUSG00000107353, Sirt4, ENSMUSG00000086945, Gm3786, Ksr2, 1700081H04Rik, Gm31314, Gm43068, Oas1e, Rph3a, Ptpn11, Erp29, Gm16552, Sh2b3, Arpc3, Ift81, Mir8115, Anapc5, Cfap251, Gm15747, Lrrc43, Gm37939, Abcb9, Ogfod2,
ENSMUSG00000085433, Sbno1, ENSMUSG00000099144, Rilpl2, Snrnp35, Tmed2, Tctn2, Ncor2, Aacs, 1700048F04Rik, Gm37700, Tmem132c, Ran, Sumf2, Tpst1, Gm6598, Galnt17, ENSMUSG00000106570, Gm28616, ENSMUSG00000106800, Gm15627, Clip2, Gm42884, Syna, Rfc2,
Lat2, Mettl27, Stx1a, Bcl7b, Por, Mir7034, Styxl1, Mdh2, Upk3b, Plod3, Znhit1, Ache, Srrt, Pop7, 9130604C24Rik, ENSMUSG00000106237, Fbxo24, Sp110-ps2, Zcwpw1, Gm29127, ENSMUSG00000084469, Nxpe5, Pdgfa, Dnaaf5, ENSMUSG00000086873,
Mir339, Ints1, ENSMUSG00000064694, Fscn1, Rnf216, Spdye4b, Rbak, Zfp12, Zdhhc4, ENSMUSG00000089889, Grid2ip, Kdelr2, Gm20635, ENSMUSG00000105150, Lmtk2, Tecpr1, Gm43267, Smurf1, Pdap1, Bud31, Cyp3a63-ps, Gm15739, Rasl11a, Mtif3, Gm26597,
Pomp, Alox5ap, Brca2, Gm42531, Pds5b, Gm26013, Gm43197, Tfpi2, Casd1, Sem1, Dlx6os2, C1galt1, Mios, ENSMUSG00000088118, Nxph1, Thsd7a, D830026I12Rik, Asz1, Gm15593, Lsm8, ENSMUSG00000106874, Wnt16, ENSMUSG00000107303, Gm5989, Gm20706,
Wasl, Arf5, Nrf1, ENSMUSG00000065343, Ube2h, 1700095J07Rik, Plxna4, Lrguk, Mtpn, Tmem213, Atp6v0a4, Gm23010, Kdm7a, Gm49041, Dennd2a, Trbv13-2, Gm27549, Or2a56, Gm22939, Gm43883, ENSMUSG00000107853, Cul1, ENSMUSG00000052241, Ezh2, Zfp398,
Krabd3, Gm16630, Zfp862-ps, Lrrc61, Repin1, Gm44965, ENSMUSG00000108117, ENSMUSG00000107993, Hnrnpa2b1, ENSMUSG00000108145, ENSMUSG00000085696, ENSMUSG00000099270, Gm16499, Mindy4, Lsm5, Fkbp9, Vopp1, Vmn1r28, Tigd2, Vmn1r32, A430010J10Rik, Il12rb2, Igkv2-137, Gm18980, Igkv4-79,
ENSMUSG00000096560, ENSMUSG00000106667, 9130221F21Rik, 4933431G14Rik, Gm45053, Gm15402, ENSMUSG00000107440, Suclg1, Gm31747, Mir7040, ENSMUSG00000079511, Ccdc142, ENSMUSG00000085782, ENSMUSG00000108780, Gm43919, Gm10445, ENSMUSG00000107926, Gm7507, Rab11fip5, Alms1, Gm43588, 1600020E01Rik, Gm44369, Anxa4, Aak1,
2610306M01Rik, Gm44416, ENSMUSG00000107593, ENSMUSG00000108120, H1f10, Gm5577, ENSMUSG00000106591, Rab7, Gata2, Gm44388, Mgll, ENSMUSG00000097730, Gm43937, Gm44001, Chchd6, Txnrd3, Vmn1r49, Gm45901, Nup210, ENSMUSG00000107397, ENSMUSG00000097693, 1810044D09Rik, Gm45216, 4930590J08Rik, Nr2c2,
Gm44249, ENSMUSG00000097462, Arl6ip5, ENSMUSG00000105902, ENSMUSG00000107558, Ppp4r2, Gm7924, Chl1, Cntn4, Gm15631, Crbn, Rpl36-ps12, ENSMUSG00000107458, Gm44125, Cav3, ENSMUSG00000094189, ENSMUSG00000095146, Cidec, Il17rc, Creld1, Ghrl, Gm44033, Pparg, Tmem40, Rho,
Gm18485, Fxyd4, Zfp248, Zfp9, Ankrd26, Gm44074, Bcl2l13, Tuba8, Slc6a12, M6pr, Slc2a3, Clec4e, Gm22916, Gm50463, C1ra, C1rb, Lpcat3, Ing4, Gm44597, Lpar5, Gm24175, Gm44259, Ccnd2, ENSMUSG00000106843, Tspan9,
Rpl18-ps2, Tulp3, Gm26770, Smim10l1, Gm44247, Gm17089, Lrp6, Dusp16, Cdkn1b, Ddx47, Hebp1, Gsg1, Pbp2, Gm15476, Art4, Lmo3, A830011K09Rik, Gm9038, ENSMUSG00000084477, Iapp, Cmas, ENSMUSG00000107443, ENSMUSG00000108085, Gm31108, Gm43910,
Gm43909, Gm44086, Bmal2, Rep15, E330012B07Rik, Pthlh, Ccdc91, ENSMUSG00000072660, 4930528G23Rik, Ipo8, 2610017A05Rik, ENSMUSG00000095288, Gm43908, Resf1, Bicd1, Gm21814, Gm29708, Mir291a, Mir291b, Mir292, Mir292b, Mir290b, Prkcg, Tsen34, Mboat7,
Gm15494, Ppp1r12c, Cox6b2, Isoc2a, Nat14, Zfp580, Vmn1r65, ENSMUSG00000108923, Zfp444, Galp, Zscan5b, Zfp667, ENSMUSG00000110379, LOC101056304, Zfp606, Gm6946, Zscan18, ENSMUSG00000109594, Zfp324, Slc27a5, Bicra, Dhx34, C5ar2, Inafm1, Ccdc9,
Tmem160, Gm17981, Ap2s1, Gng8, ENSMUSG00000108671, ENSMUSG00000109235, Gm44565, Ccdc61, ENSMUSG00000086533, Dmwd, Gipr, Opa3, Fosb, Gm26852, Gm16184, Gm44651, Gm44793, Tescl, Cadm4, Ethe1, Zfp575, Tmsb10b, Dmrtc2, Lypd4, Rps19,
Erfl, D930028M14Rik, Mir7048, 4732471J01Rik, ENSMUSG00000108304, B3gnt8, Cyp2b23, Cyp2g1, Cyp2t4, Rab4b, Itpkc, Gm44924, Blvrb, Map3k10, Zfp607b, Eid2, Sycn, Mrps12, Sars2, Map4k1, Eif3k, ENSMUSG00000109017, Fam98c, ENSMUSG00000099098, Psmd8,
Spint2, Gm44632, ENSMUSG00000100111, Gm17199, ENSMUSG00000063623, Zfp82, Gm26920, Zfp566, Zfp260, Gm44600, E130208F15Rik, Lrfn3, Hcst, Hspb6, Lin37, Atp4a, Sbsn, Ffar2, Lsr, Fam187b, Scgb1b4-ps, ENSMUSG00000102002, Scgb1b26-ps, Gm12783, Gm12778,
Gm12758, ENSMUSG00000086526, Gm12756, Pepd, Slc7a10, Rhpn2, Nudt19, ENSMUSG00000108334, 1600014C10Rik, ENSMUSG00000108332, Gm5114, Zfp939, ENSMUSG00000046372, Zfp619, AI987944, Gm17102, 4933421I07Rik, Gm44539, Siglecf, Cldnd2, Klk1b1, Klk1b9, Gm44756, Klk1b5, 2410002F23Rik,
Gm28496, Acp4, 1700008O03Rik, Napsa, Izumo2, ENSMUSG00000109227, Cpt1c, Prmt1, Rcn3, Kash5, Rpl14-ps1, Dhdh, Fut1, Cyth2, Gm45444, Odad1, Gm45442, Gm18706, Kcnj11, Saa4, Uevld, Gm45282, Slc6a5, Svip, Gm6226,
Ube3a, Gm45054, Apba2, Nsmce3, Arrdc4, Gm7627, ENSMUSG00000109280, Gm44946, 6030442E23Rik, Gm4971, ENSMUSG00000108485, Det1, Acan, Gm26633, Gm37608, LOC118567517, Mesp2, Arpin, Ngrn, Ndufs6b, ENSMUSG00000109323, Rps17, Cpeb1, ENSMUSG00000109401, Fsd2,
Gm20744, Gm32850, Gm45056, ENSMUSG00000030636, Mex3b, ENSMUSG00000109383, Gm22934, Tmc3, Gm45175, Ctxnd1, Fah, Zfand6, 2610206C17Rik, Crebzf, 4930567K12Rik, Gm45201, Fam181b, Rps11-ps5, Gm15416, Gm22226, Nars2, C230038L03Rik, Aqp11, Pak1, ENSMUSG00000097749,
Emsy, Gm44975, Gm45012, Tpbgl, ENSMUSG00000097974, Slco2b1, Xrra1, Ucp3, Mir3102, Arap1, Clpb, Inppl1, Anapc15, Nup98, Gm57190, Gm45399, Or55b4, ENSMUSG00000065254, Or52n20, Usp17le, Or10a5, ENSMUSG00000109078, Gm44773, Or5p53, Nlrp10,
Nrip3, Sbf2, Mical2, ENSMUSG00000088671, Calca, A730082K24Rik, Gm45020, Gm44777, Nucb2, Syt17, ENSMUSG00000108979, Knop1, Iqck, Gprc5b, Otoa, ENSMUSG00000053081, Usp31, Rbbp6, ENSMUSG00000108452, Lcmt1, Gm44876, Gsg1l, Rabep2, Atp2a1, Tufm,
Gm44824, Mapk3, Gdpd3, Gm21984, AI467606, Cd2bp2, Zfp553, ENSMUSG00000108663, Zfp688, Phkg2, ENSMUSG00000099579, Gm49388, Gm45204, Stx4a, Rusf1, Rgs10, ENSMUSG00000096557, Tacc2, Cpxm2, Gm15677, Chst15, Gm44893, ENSMUSG00000108858, ENSMUSG00000109842, Gm15718,
Uros, Bccip, Fank1, Foxi2, Gm9358, Gm45613, Spef1l, Zfp511, Tubgcp2, Caly, Or6ae1, Scart2, Or13a28, Cimap1a, Nlrp6, Gm45299, Hras, Lmntd2, Taldo1, Cracr2b, Muc2, Mir483, Igf2, Tnfrsf22, Osbpl5,
Ppfia1, LTO1, Bc1, Mrgprd, Pcp2, Stxbp2, Gm36956, Zfp958, Gm44844, ENSMUSG00000040467, ENSMUSG00000109432, 3930402G23Rik, Naxd, ENSMUSG00000031510, Gm45560, Gm15349, ENSMUSG00000068631, Gm5907, Arhgef10, Gm16350, ENSMUSG00000110286, Agpat5, Gm45770, 2610005L07Rik, Vdac3,
Polb, Plat, Mir486, Mir3107, Gm44620, 5430421F17Rik, Gm10689, Gm45238, Plpp5, Rnf170, Hook3, Gm45692, Thap1, Zfp703, Erlin2, ENSMUSG00000097262, Rab11fip1, ENSMUSG00000109953, Gm8100, LOC139432820, ENSMUSG00000088856, Gm4889, Gm45626, Cldn23, AI429214,
Pdgfrl, Zfp42, Tlr3, Sorbs2os, Gm10313, Irf2, ENSMUSG00000109759, Gm8623, Ing2, ENSMUSG00000074357, Cldn22, ENSMUSG00000110246, Spata4, ENSMUSG00000089708, Fbxo8, Cep44, Hand2, Hand2os1, 2500002B13Rik, Gm45358, ENSMUSG00000110419, Galntl6, Gm7499, Aadat, Nek1,
Cbr4, Tll1, Tktl2, Nat2, 1700125H03Rik, Gm15716, Gm20422, Lpar2, Sugp1, Mau2, Tm6sf2, Homer3, Crtc1, Uba52, Pgpep1, Gm7850, Ccdc194, Colgalt1, Zfp709, Or2z8, Ap1m1, Gm45706, Large1, ENSMUSG00000110429, ENSMUSG00000110603,
1700011L22Rik, Gm8079, Hhip, ENSMUSG00000109738, Frem3, Noazfp, Gm45449, Scoc, Tecr, Podnl1, Gm37352, Mir24-2, Gm26532, Mir3074-2, Mri1, Yju2b, Trmt1, G430095P16Rik, Syce2, Gcdh, Rtbdn, Best2, Tnpo2, Cks1brt, Vps35,
Orc6, ENSMUSG00000090043, Abcc12, Gm27168, Zfp423, ENSMUSG00000055968, Mir7071, Mir8110, Gm45665, ENSMUSG00000110138, Irx6, Gapdh-ps16, Nudt21, Ogfod1, Gm45804, Psme3ip1, Rspry1, Arl2bp, Ccdc102a, Adgrg1, Gm31224, 4933406B17Rik, ENSMUSG00000110577, ENSMUSG00000081436, Gm45258,
Gm45391, Gm45887, Pdp2, ENSMUSG00000105612, Gm5159, Cbfb, ENSMUSG00000064494, Exoc3l, E2f4, Mir328, Kctd19, Lrrc36, Atp6v0d1, ENSMUSG00000104168, Pskh1, Pla2g15, Nob1, Dhodh, Zfp821, Zfp612, ENSMUSG00000080396, Rfwd3, Mlkl, Zfp1, Bcar1,
Chst5, Adat1, Atmin, Cdh13, Gm45747, 6430548M08Rik, A330074K22Rik, Mir7687, Gins2, ENSMUSG00000097773, ENSMUSG00000104484, Irf8, ENSMUSG00000097783, ENSMUSG00000098109, Slc7a5, ENSMUSG00000074052, Zc3h18, Piezo1, Rpl13, ENSMUSG00000064450, Sult5a1, Def8, ENSMUSG00000088233, Gm45865, Gm4342,
Nup133, Gm45890, Urb2, Mir1967, Gm24459, Gm45709, Ntpcr, Map3k21, ENSMUSG00000074026, ENSMUSG00000110498, Pard3, ENSMUSG00000110562, Gm32856, Gm10718, Mir101c, ENSMUSG00000110644, Tmem123, Gm20416, ENSMUSG00000098228, Jrkl, Mtmr2, Endod1, Gm47321, Gm47319, Cwc15,
Kdm4d, ENSMUSG00000059658, Gm16302, Smco4, 4930540M03Rik, Slc36a4, Fat3, Gm19178, Zfp560, ENSMUSG00000110910, Col5a3, Eif3g, Icam5, Mir1900, Gm47079, Tyk2, Cdkn2d, Ilf3, Gm20519, Elavl3, Zfp653, Gm16845, Gm49318, ENSMUSG00000111856, Anln,
Matcap2, Glb1l2, Acad8, Thyn1, Gm48902, ENSMUSG00000085449, ENSMUSG00000097701, Gm7244, Gm31408, Ets1, Rpusd4, Sir2l1, ENSMUSG00000111059, Chek1, Fez1, ENSMUSG00000077483, Gm47640, Gm34885, Msantd2, Gm8343, Or8g2b, Or8g2, ENSMUSG00000101963, ENSMUSG00000095118, ENSMUSG00000096263,
Bsx, Crtam, Gm48710, Gm48740, Gm47475, Mcam, ENSMUSG00000097617, Cbl, C2cd2l, Hmbs, Gm47232, Gm17099, Pafah1b2, Apoc3, Gm47528, Bud13, Gm31816, Htr3b, Usp28, Gm8907, Plet1os, 2310030G06Rik, Cryab, Hspb2, 4933407I05Rik,
Gm6981, Gldn, Gm7395, Ube2q2, Rcn2, Neil1, Ppcdc, Lman1l, Sema7a, Islr, Mir6385, ENSMUSG00000103486, Cd276, Larp6, ENSMUSG00000088743, ENSMUSG00000111232, Gm7653, Map2k5, Gm2553, Smad6, ENSMUSG00000093759, Snapc5, Uchl4, Dis3l, Gm19219,
Zfp609, Csnk1g1, Usp3, Ca12, Lactb, Gm47047, Foxb1, Sltm, Mindy2, Gm10642, Aqp9, Gm32511, Tcf12, Gm17828, Nedd4, Gm36936, Gm27203, Gm37234, Gm27186, Gm37611, ENSMUSG00000111545, Gm5366, Leo1, Gm48822, Klhl31,
Gm47430, Myo6, Gm18292, Lca5, Gm37307, ENSMUSG00000111820, Gm2109, Ttk, Tent5a, Tpbg, ENSMUSG00000056031, Gm37484, Prss35, Gm10634, Mthfsl, Mthfs, Mir184, ENSMUSG00000098727, ENSMUSG00000088976, Morf4l1, Zic4, Slc9a9, Gm29395, Slc25a36, Rbp2,
Copb2, ENSMUSG00000051074, Gm38327, Gm8661, Gm47416, Gm22595, Rab6b, Cdv3, Gm29154, Gm28548, Mrpl3, Gm7436, Parp3, Iqcf6, Tex264, Mapkapk3, Tusc2, Hyal1, Ifrd2, Gm16343, Rbm5, Gm37436, Camkv, Traip, ENSMUSG00000103658,
Rps2-ps11, Gm37475, Gm38163, Slc25a20, Ip6k2, Gm7628, Fbxw13, Gm42432, Mir6236, Prss50, Gm43127, Gm26409, Lrrfip2, Fbxl2, Gm7780, Stt3b, ENSMUSG00000094630, ENSMUSG00000080848, D730003K21Rik, Cmc1, Gm17399, ENSMUSG00000084515, Slc22a14, Eif1b, D830035M03Rik,
Entpd3, Gm47063, Gm47069, Gm39460, ENSMUSG00000092042, Gm26797, Gm47128, 1110059G10Rik, Kif15, Lars2, Limd1, Ccr9, Slc6a20a, Gm17200, ENSMUSG00000110834, Clcn5, Plp2, ENSMUSG00000082617, Slc35a2, Wdr13, Porcn, ENSMUSG00000083871, Tspan7, Gm14493, Bcor,
Mpc1l, Cask, Fundc1, Kdm6a, Rp2, Mir5617, Timp1, Cfp, Elk1, Zfp300, Gm5124, Gm22592, Gm9439, Gm53006, Klhl13, ENSMUSG00000118439, Akap17b, Upf3b, Rhox6, Rhox9, Lamp2, Gm14614, Gm5135, Xiap, Dcaf12l1,
Smarca1, Rab33a, Zfp280c, Fsip2l, Ccdc160, Plac1, Rtl8a, AW822252, Fhl1, Htatsf1, ENSMUSG00000046993, ENSMUSG00000082467, Magec2, ENSMUSG00000086989, Zfp185, F8a, Idh3g, Ssr4, Arhgap4, Tafazzin, Dnase1l1, Fam50a, Plxna3, ENSMUSG00000015290, Mpp1,
ENSMUSG00000082244, Mtcp1, Brcc3, Cmc4, Dxz4, Gm14717, Prrg1, Tab3, Gm14767, ENSMUSG00000081673, ENSMUSG00000087255, AU015836, Gm6987, Klhl15, Gm371, Gm14807, Amer1, ENSMUSG00000082317, Hsf3, Ophn1, Yipf6, Stard8, Efnb1, Gm14809, Igbp1,
Gm22472, Gjb1, ENSMUSG00000082729, Gm14841, Nap1l2, Gm9050, Gm19200, ENSMUSG00000082383, Gm14860, Ftx, ENSMUSG00000099126, Magee2, Gm9673, Fgf16, Gm26020, Atp7a, Taf9b, Gm14833, Satl1, Dach2, ENSMUSG00000089470, Gm14918, Gm14916, ENSMUSG00000084324, Nap1l3,
Cldn34c1, Gm23586, Pcdh19, Rpl36a, Zmat1, Bhlhb9, Plp1, ENSMUSG00000084086, Rnf128, Gm15012, Rbm41, Mir3475, Eif2c5l, Col4a5, Gm15294, ENSMUSG00000106151, ENSMUSG00000082060, Alas2, Mir3620, Fam120c, A230072E10Rik, Gm6451, Iqsec2, Prdx4, ENSMUSG00000089342,
Sms, Smpx, Eif1ax, Sh3kbp1, Phka2, Gja6, S100g, Gm15214, Gemin8, Ofd1, Trappc2, ENSMUSG00000085880, Gm1720, Tmsb4x, Mid1, ENSMUSG00000086695, Asmt
